Gene list: Craniorachischisis
Species: Homo sapiens
Database: Enrichr library Rare Diseases GeneRIF ARCHS4 Predictions
Set type: genes associated with a disease
Resource: https://www.ncbi.nlm.nih.gov/gene/about-generif

Genes (200):
PHRF1, HYOU1, HDGF, PROC, HUWE1, CAD, LRP5, SH3PXD2B, KDM5C, VAV2, ATRN, PDIA4, F7, SMO, LZTS2, PTMS, ACIN1, F2, PLCB3, MGAT4B, CALR, CPSF1, CHERP, ITIH1, SH3BP4,
EPHX1, BCAR1, GALNT2, LRRC59, POLR2A, CBS, PLCG1, MST1, INTS1, EIF4G1, LONP1, PAH, PLG, GANAB, AHCY, ATAD3A, CCAR2, GTF3C1, USP5, PC, CDC42BPB, EEF2, NCOR2, ALB, SDF4,
CARM1, MBL2, MTOR, CHD4, SNRNP200, AMBP, UBA1, POR, P4HB, SEC16A, ERF, SCAF1, ARFGAP1, DDB1, VCP, SEC61A1, SMG5, RRBP1, SLC39A14, SREBF2, NFE2L1, ICMT, PRRC2A, ORM2, BAG6,
RANGAP1, SPINDOC, DAG1, MAZ, CLUH, NOMO1, FKBP10, TRIM28, NDST1, ZC3H7B, PTPA, SMPD4, UPF1, HPR, PRRC2B, YAP1, ILF3, SERPINH1, COL18A1, MYBBP1A, IPO4, ABL1, SUPT6H, TBC1D16, RCC2,
ZNF768, CERS2, MOGS, SLC25A10, FBXL19, TMEM63B, TCF3, INPPL1, EIF3C, HPD, ZBTB12, CNOT12, TAF15, AP3D1, STRN4, APOA5, CTB-50L17.10, SLC4A2, PRPF8, LMNB2, DVL3, HNRNPL, EPHB4, ACTN4, CTNND1,
JPT2, MAT1A, SLC12A4, TEAD2, KPNB1, NACC1, PSMD3, PRR12, KHSRP, WDR5, ATXN2L, UBFD1, HIRA, SURF4, MLEC, PLXNA1, SLC39A7, PRKCSH, RAD23B, SSRP1, PLXNB2, MTA1, INCENP, SERPINF2, SLC1A5,
SELENON, NECTIN2, CD276, TEAD3, HCFC1, NOP9, GATAD2A, TRAF7, U2AF2, PCYT2, LSS, KIFC1, PTBP1, GPR107, HNRNPUL1, ARHGAP35, FUBP3, C8A, SMARCD1, PRPF19, FADS2, ALDH4A1, SENP3, GCN1, KDELR1,
PTK7, EIF3B, CDC42EP1, PTPRF, CNOT3, PCNX3, CTNNA1, TTYH3, AKT1, SNX33, NELFB, PES1, WWC2, BSG, TAOK2, ANKRD52, CPB2, HDLBP, AKT1S1, PPP5C, NT5DC2, LAMB2, LARP1, VARS1, SCRIB
